Organism: Rattus norvegicus
Source: Gene Ontology annotations
Aspect: biological process
Evidence codes: IBA biological aspect of ancestor; IEA electronic annotation; ISO sequence orthology; ISS sequence or structural similarity

Genes annotated directly (2):
- Wdr6 (WD repeat domain 6): involved in, ISS; ISO
- Ftsj1 (FtsJ RNA 2'-O-methyltransferase 1): involved in, IBA; IEA; ISO

GO term: wobble position ribose methylation
The process in which the ribose base of the nucleotide at position 34 in the anticodon of a tRNA is post-transcriptionally methylated at the 2'O position.
Identifier: GO:0002130
Parent terms: is a tRNA nucleoside ribose methylation
